renal system development (GO:0072001)
Danio rerio, FishEnrichr library GO Biological Process 2018

Set type: genes annotated to a Gene Ontology biological process

Genes (35):
- greb1l (GREB1 like retinoic acid receptor coactivator)
- cxadr (CXADR cell adhesion molecule)
- ap1m2 (adaptor related protein complex 1 subunit mu 2)
- ift38 (intraflagellar transport 38)
- nphs2 (NPHS2 stomatin family member, podocin)
- kcnq1.1 (potassium voltage-gated channel subfamily Q member 1, tandem duplicate 1)
- nphs1 (NPHS1 adhesion molecule, nephrin)
- c1galt1b (core 1 synthase, glycoprotein-N-acetylgalactosamine 3-beta-galactosyltransferase 1b)
- casp9 (caspase 9, apoptosis-related cysteine peptidase)
- ift27 (intraflagellar transport 27 homolog (Chlamydomonas))
- pkd2 (polycystic kidney disease 2)
- ift88 (intraflagellar transport 88 homolog)
- invs (inversin)
- wwtr1 (WW domain containing transcription regulator 1)
- bag6l (BCL2 associated athanogene 6, like)
- c1galt1a (core 1 synthase, glycoprotein-N-acetylgalactosamine 3-beta-galactosyltransferase 1a)
- pax2a (paired box 2a)
- med12 (mediator complex subunit 12)
- ptgs1 (prostaglandin-endoperoxide synthase 1)
- pygo2 (pygopus homolog 2 (Drosophila))
- pde6d (phosphodiesterase 6D, cGMP-specific, rod, delta)
- cenpf (centromere protein F)
- nek8 (NIMA-related kinase 8)
- psmd12 (proteasome 26S subunit, non-ATPase 12)
- cdc42 (cell division cycle 42)
- exoc5 (exocyst complex component 5)
- epb41l5 (erythrocyte membrane protein band 4.1 like 5)
- rpgra (retinitis pigmentosa GTPase regulator a)
- ift122 (intraflagellar transport 122 homolog (Chlamydomonas))
- osr1 (odd-skipped related transcription factor 1)
- dnmbp (dynamin binding protein)
- cacna1c (calcium voltage-gated channel subunit alpha1 C)
- osr2 (odd-skipped related transciption factor 2)
- elovl1b (ELOVL fatty acid elongase 1b)
- kcnj10a (potassium inwardly rectifying channel subfamily J member 10a)
